microRNA set: FRY
Species: Homo sapiens
Database: miEAA, miRTarBase mature

microRNAs (38):
- hsa-miR-132-3p
- hsa-miR-148b-3p
- hsa-miR-186-5p
- hsa-miR-3133
- hsa-miR-3913-3p
- hsa-miR-3973
- hsa-miR-425-5p
- hsa-miR-4474-5p
- hsa-miR-4509
- hsa-miR-4517
- hsa-miR-4744
- hsa-miR-489-3p
- hsa-miR-511-5p
- hsa-miR-548a-5p
- hsa-miR-548ab
- hsa-miR-548ad-5p
- hsa-miR-548ae-5p
- hsa-miR-548ak
- hsa-miR-548am-5p
- hsa-miR-548ap-5p
- hsa-miR-548aq-5p
- hsa-miR-548ar-5p
- hsa-miR-548as-5p
- hsa-miR-548au-5p
- hsa-miR-548ay-5p
- hsa-miR-548b-5p
- hsa-miR-548bb-5p
- hsa-miR-548c-5p
- hsa-miR-548d-5p
- hsa-miR-548h-5p
- hsa-miR-548i
- hsa-miR-548j-5p
- hsa-miR-548o-5p
- hsa-miR-548w
- hsa-miR-548y
- hsa-miR-559
- hsa-miR-6830-3p
- hsa-miR-802
